Organism: Homo sapiens
Source: DSigDB
Evidence: text mining of abstracts

Genes named with it (1):
- AATF (apoptosis antagonizing transcription factor): PMID 22053728, 24009917, 24009917, 21354998, 21228368, 21228368

Compound: dibucaine
